# p00001

Organism: Homo sapiens
Source: Harmonizome dataset GeneRIF Biological Term Annotations
Set type: biological term
Association: gene-biological term associations from literature-supported statements describing functions of genes
Measurement: association by literature curation

Genes (52):
ABCB1, ADIPOQ, ALPL, ARRB1, CFH, CFTR, CRP, CTLA4, CTRC, CXCL12, CXCR1, CYP2A6, DAZL, DLL1, ENO2, ESM1, F2, FAS, FCGR3A, FGF23, FLT3, FTH1, FTL, HLA-C, IGH,
IL22, IL6, IRF6, KRT7, LEPQTL1, LIG4, MIR21, MUC1, MUC4, OPRM1, PAX8, PROCR, PROZ, PRSS1, PTEN, RETN, RPS6KB1, SERPINA12, SMARCA4, SNCA, SPINK1, TF, TNFRSF8, TP53, VEGFA,
WNT5A, XRCC4
